tryptophan metabolism
Homo sapiens, Harmonizome dataset KEGG Pathways

The chemical reactions and pathways involving tryptophan, the chiral amino acid 2-amino-3-(1H-indol-3-yl)propanoic acid. (Gene Ontology, GO_0006568)

Link: http://www.genome.jp/kegg/pathway/hsa/hsa00380.html
Set type: pathway
Association: protein-pathway associations from curated pathways
Measurement: association by literature curation

Genes (57):
- AADAT (aminoadipate aminotransferase)
- AANAT (aralkylamine N-acetyltransferase)
- ACAT1 (acetyl-CoA acetyltransferase 1)
- ACAT2 (acetyl-CoA acetyltransferase 2)
- ACMSD (aminocarboxymuconate semialdehyde decarboxylase)
- AFMID (arylformamidase)
- ALDH1A3 (aldehyde dehydrogenase 1 family member A3)
- ALDH1B1 (aldehyde dehydrogenase 1 family member B1)
- ALDH2 (aldehyde dehydrogenase 2 family member)
- ALDH3A1 (aldehyde dehydrogenase 3 family member A1)
- ALDH3A2 (aldehyde dehydrogenase 3 family member A2)
- ALDH7A1 (aldehyde dehydrogenase 7 family member A1)
- ALDH9A1 (aldehyde dehydrogenase 9 family member A1)
- AOC2 (amine oxidase copper containing 2)
- AOC3 (amine oxidase copper containing 3)
- AOX1 (aldehyde oxidase 1)
- ASMT (acetylserotonin O-methyltransferase)
- BUD23 (BUD23 rRNA methyltransferase and ribosome maturation factor)
- CARM1 (coactivator associated arginine methyltransferase 1)
- CAT (catalase)
- CYP1A1 (cytochrome P450 family 1 subfamily A member 1)
- CYP1A2 (cytochrome P450 family 1 subfamily A member 2)
- CYP1B1 (cytochrome P450 family 1 subfamily B member 1)
- DDC (dopa decarboxylase)
- ECHS1 (enoyl-CoA hydratase, short chain 1)
- EHHADH (enoyl-CoA hydratase and 3-hydroxyacyl CoA dehydrogenase)
- GCDH (glutaryl-CoA dehydrogenase)
- HAAO (3-hydroxyanthranilate 3,4-dioxygenase)
- HADH (hydroxyacyl-CoA dehydrogenase)
- HADHA (hydroxyacyl-CoA dehydrogenase trifunctional multienzyme complex subunit alpha)
- HEMK1 (HemK methyltransferase 1, mitochondrial release factors N(5)-glutamine)
- HSD17B10 (hydroxysteroid 17-beta dehydrogenase 10)
- HSD17B4 (hydroxysteroid 17-beta dehydrogenase 4)
- INMT (indolethylamine N-methyltransferase)
- KMO (kynurenine 3-monooxygenase)
- KYNU (kynureninase)
- LCMT1 (leucine carboxyl methyltransferase 1)
- LCMT2 (leucine carboxyl methyltransferase 2)
- LNX1 (ligand of numb-protein X 1)
- MAOA (monoamine oxidase A)
- MAOB (monoamine oxidase B)
- METTL2B (methyltransferase 2B, tRNA N3-cytidine)
- METTL6 (methyltransferase 6, tRNA N3-cytidine)
- NFX1 (nuclear transcription factor, X-box binding 1)
- OGDH (oxoglutarate dehydrogenase)
- OGDHL (oxoglutarate dehydrogenase L)
- PRMT2 (protein arginine methyltransferase 2)
- PRMT3 (protein arginine methyltransferase 3)
- PRMT5 (protein arginine methyltransferase 5)
- PRMT6 (protein arginine methyltransferase 6)
- PRMT7 (protein arginine methyltransferase 7)
- PRMT8 (protein arginine methyltransferase 8)
- TDO2 (tryptophan 2,3-dioxygenase)
- TPH1 (tryptophan hydroxylase 1)
- TPH2 (tryptophan hydroxylase 2)
- WARS1 (tryptophanyl-tRNA synthetase 1)
- WARS2 (tryptophanyl tRNA synthetase 2, mitochondrial)
